Organism: Arabidopsis thaliana
Source: Gene Ontology annotations (part 1 of 3)
Aspect: biological process
Further genes annotated only to more specific terms: 474
Evidence codes: IBA biological aspect of ancestor; IDA direct assay; IEA electronic annotation; IEP expression pattern; IGI genetic interaction; IMP mutant phenotype; IPI physical interaction; ISS sequence or structural similarity; TAS traceable author statement

Genes annotated directly (730):
- AT3G09670: involved in, IMP PMID:29314758; IBA
- AT3G48710: involved in, ISS; IBA
- AT1G69570: acts upstream of or within, TAS PMID:11118137; IDA PMID:20840511 | involved in, IEA
- AT2G01060: acts upstream of or within, TAS PMID:11118137
- BEH1 (BES1/BZR1 homolog 1): acts upstream of or within, TAS PMID:11970900 | involved in, IBA; IEA
- ARF8 (auxin response factor 8): acts upstream of or within, TAS PMID:10318972 | involved in, IEA; IBA
- BHLH32: acts upstream of or within, TAS PMID:11118137 | involved in, IEA
- AT4G38900: involved in, IDA PMID:27660483; IEA; IBA
- AT3G25790: acts upstream of or within, TAS PMID:11118137 | involved in, IEA
- TCP4: acts upstream of or within, TAS PMID:11118137
- EDM2 (ENHANCED DOWNY MILDEW 2): involved in, IMP PMID:23940361
- FC1: acts upstream of or within, TAS PMID:7991592
- STH: acts upstream of or within, TAS PMID:11118137 | involved in, IBA
- NAC076: acts upstream of or within, TAS PMID:11118137; IMP PMID:25148240 | involved in, IEA; IBA
- AT1G72010: acts upstream of or within, TAS PMID:11118137
- AT5G46910: acts upstream of or within, TAS PMID:11118137 | involved in, IEA
- AT4G00250: acts upstream of or within, TAS PMID:12535344 | involved in, IEA
- UGLYAH: acts upstream of or within, TAS PMID:11118137
- TCX2 (TESMIN/TSO1-like CXC 2): acts upstream of or within, TAS PMID:11118137
- OXS2: acts upstream of or within, TAS PMID:11118137 | involved in, IEA
- CDF2: acts upstream of or within, TAS PMID:11118137 | involved in, IEA
- ERF5: acts upstream of or within, IDA PMID:10715325 | involved in, IEA; IBA
- AT4G27240: acts upstream of or within, TAS PMID:11118137
- RKD5: acts upstream of or within, TAS PMID:11118137
- ATCTH: acts upstream of or within, TAS PMID:11118137 | involved in, IEA
- ARF21: acts upstream of or within, TAS PMID:11118137 | involved in, IEA; IBA
- CLF: involved in, IMP PMID:17881378
- AT5G52010: acts upstream of or within, TAS PMID:11118137
- ERF73: acts upstream of or within, IDA PMID:20840511 | involved in, IEA; IBA
- AT2G37000: acts upstream of or within, TAS PMID:11118137
- NTT: acts upstream of or within, TAS PMID:11118137
- BBX10: acts upstream of or within, TAS PMID:11118137 | involved in, IBA; IEA
- ARF1: acts upstream of or within, TAS PMID:9188533 | involved in, IEA; IBA
- AT1G02030: acts upstream of or within, TAS PMID:11118137 | involved in, IEA
- OBP4: acts upstream of or within, TAS PMID:11118137 | involved in, IEA; IBA
- AGL66: acts upstream of or within, TAS PMID:11118137
- AT5G27880: acts upstream of or within, TAS PMID:11118137
- BEH4: acts upstream of or within, TAS PMID:11970900 | involved in, IBA; IEA
- ZFP8: acts upstream of or within, TAS PMID:11118137
- TLP6 (tubby like protein 6): acts upstream of or within, TAS PMID:11118137 | involved in, IEA
- AT4G37850: acts upstream of or within, TAS PMID:11118137 | involved in, IBA; IEA
- AT5G06770: acts upstream of or within, TAS PMID:11118137 | involved in, IEA
- MYBR1: involved in, IDA PMID:24894996; IBA
- AT3G13840: acts upstream of or within, TAS PMID:11118137 | involved in, IBA
- RCY1: acts upstream of or within, TAS PMID:12047626
- MYB77: involved in, IDA PMID:17675404; IDA PMID:24894996; IBA
- KAN3: acts upstream of or within, TAS PMID:11118137 | involved in, IEA; IBA
- BBX28: acts upstream of or within, TAS PMID:11118137 | involved in, IBA
- AT4G09450 (Duplicated homeodomain-like superfamily protein): acts upstream of or within, TAS PMID:11118137 | involved in, IEA
- SPL11: acts upstream of or within, TAS PMID:11118137
- SPL4 (squamosa promoter binding protein-like 4): acts upstream of or within, TAS PMID:11118137
- AIL5 (AINTEGUMENTA-like 5): acts upstream of or within, TAS PMID:8742706 | involved in, IEA; IBA
- HSP21: involved in, IMP PMID:23922206
- RR19: acts upstream of or within, TAS PMID:11118137 | involved in, IBA
- MNP: acts upstream of or within, IEP PMID:20643354 | involved in, IEA; IBA
- SCL21 (SCARECROW-like 21): acts upstream of or within, TAS PMID:11118137 | involved in, IBA
- WRKY46 (WRKY DNA-binding protein 46): acts upstream of or within, IMP PMID:21595875 | involved in, IEA
- MYB80: acts upstream of or within, TAS PMID:10353220
- ZFP10: acts upstream of or within, TAS PMID:11118137 | involved in, IBA; IEA
- AT2G38950: acts upstream of or within, TAS PMID:11118137 | involved in, IEA
- BBX31: acts upstream of or within, TAS PMID:11118137 | involved in, IBA
- AT2G43500: acts upstream of or within, TAS PMID:11118137
- MYB48: acts upstream of or within, TAS PMID:11118137 | involved in, IEA; IBA
- AT3G23690: acts upstream of or within, TAS PMID:11118137 | involved in, IEA
- RGE1 (basic helix-loop-helix (bHLH) DNA-binding superfamily protein): acts upstream of or within, TAS PMID:11118137 | involved in, IEA
- PTF1: acts upstream of or within, TAS PMID:11118137
- NFC5: involved in, IMP PMID:29314758; IBA; IEA
- ZFP3: acts upstream of or within, TAS PMID:11118137
- TCP2: acts upstream of or within, TAS PMID:11118137
- NF-YA1: acts upstream of or within, ISS PMID:9662544 | involved in, IEA
- LBD41: acts upstream of or within, IDA PMID:20840511
- SPL5: acts upstream of or within, TAS PMID:11118137
- AT1G70000: acts upstream of or within, TAS PMID:11118137 | involved in, IEA
- AT1G61730: acts upstream of or within, TAS PMID:12535344 | involved in, IEA
- BT5 (BTB and TAZ domain protein 5): acts upstream of or within, TAS PMID:10748221 | involved in, IEA
- NAC063: acts upstream of or within, TAS PMID:11118137 | involved in, IEA
- NF-YC1: acts upstream of or within, ISS PMID:9662544
- AT2G03500: acts upstream of or within, TAS PMID:11118137 | involved in, IEA
- MEE27: acts upstream of or within, TAS PMID:11118137 | involved in, IEA
- AT5G02950: involved in, ISS; IBA
- AT5G56960: acts upstream of or within, TAS PMID:11118137
- ARF15: acts upstream of or within, TAS PMID:11118137 | involved in, IEA; IBA
- ERF8: acts upstream of or within, TAS PMID:11487705 | involved in, IEA; IBA
- AT5G05090: acts upstream of or within, TAS PMID:11118137 | involved in, IEA
- IDD7: acts upstream of or within, TAS PMID:11118137 | involved in, IEA
- AT1G28310: acts upstream of or within, TAS PMID:11118137 | involved in, IEA; IBA
- FBH1: acts upstream of or within, TAS PMID:11118137 | involved in, IEA
- AT4G00870: acts upstream of or within, TAS PMID:11118137 | involved in, IEA; IBA
- AT4G12240: acts upstream of or within, TAS PMID:11118137
- CDF1: acts upstream of or within, TAS PMID:11118137 | involved in, IEA
- AT4G22770: involved in, IDA PMID:39136690
- AT2G34820: acts upstream of or within, TAS PMID:11118137 | involved in, IEA
- AT1G69580: acts upstream of or within, TAS PMID:11118137 | involved in, IBA
- AT3G46080: acts upstream of or within, TAS PMID:11118137
- MYB4R1: acts upstream of or within, TAS PMID:11118137 | involved in, IEA
- HSL1: acts upstream of or within, TAS PMID:11118137 | involved in, IEA
- RKD2: acts upstream of or within, TAS PMID:11118137
- AT5G59450: acts upstream of or within, TAS PMID:11118137 | involved in, IBA
- AT1G43860: acts upstream of or within, TAS PMID:11118137
- AT1G10610 (basic helix-loop-helix (bHLH) DNA-binding superfamily protein): acts upstream of or within, TAS PMID:11118137 | involved in, IBA
- AT2G18490: acts upstream of or within, TAS PMID:11118137
- NF-YA3: acts upstream of or within, ISS PMID:9662544 | involved in, IEA
- CDC5: acts upstream of or within, TAS PMID:11118137
- AT2G17410: acts upstream of or within, TAS PMID:11118137 | involved in, IEA
- AT1G21200: acts upstream of or within, TAS PMID:11118137
- WIP3: acts upstream of or within, TAS PMID:11118137
- YY1: involved in, IMP PMID:24451981
- ERF4: acts upstream of or within, IDA PMID:10715325 | involved in, IEA; IBA
- AT3G29340: acts upstream of or within, TAS PMID:11118137
- AT4G16150: acts upstream of or within, TAS PMID:12218065 | involved in, IEA
- MAF1: acts upstream of or within, ISS PMID:11115127 | involved in, IEA
- BBX14: acts upstream of or within, TAS PMID:11118137 | involved in, IBA; IEA
- ABF1: acts upstream of or within, TAS PMID:11019812 | involved in, IEA
- AT2G25650: acts upstream of or within, TAS PMID:12535344 | involved in, IEA
- AT2G35640: acts upstream of or within, TAS PMID:11118137
- ARP6: acts upstream of or within, IMP PMID:20079334
- AtMYB103: acts upstream of or within, TAS PMID:11118137 | involved in, IBA; IEA
- AT1G44810: acts upstream of or within, TAS PMID:12535344 | involved in, IEA
- PRR9: acts upstream of or within, TAS PMID:12068096 | involved in, IBA
- AT2G35430: acts upstream of or within, TAS PMID:11118137 | involved in, IEA
- AT1G71200: acts upstream of or within, TAS PMID:11118137 | involved in, IEA
- HAM3: acts upstream of or within, TAS PMID:11118137 | involved in, IBA
- MYB28: acts upstream of or within, IEP PMID:17420480
- MYB29 (myb domain protein 29): acts upstream of or within, IEP PMID:17420480
- COL9: acts upstream of or within, TAS PMID:16115071 | involved in, IBA; IEA
- AT5G47390: acts upstream of or within, TAS PMID:11118137 | involved in, IEA
- AT4G00610: acts upstream of or within, TAS PMID:12535344 | involved in, IEA
- ARF20: acts upstream of or within, TAS PMID:11118137 | involved in, IEA; IBA
- AT2G46810: acts upstream of or within, TAS PMID:11118137 | involved in, IEA
- AT5G48560: acts upstream of or within, TAS PMID:11118137 | involved in, IEA
- DOF4.7: acts upstream of or within, TAS PMID:11118137 | involved in, IEA; IBA
- AT5G56840: acts upstream of or within, TAS PMID:11118137 | involved in, IBA; IEA
- AT2G28810: acts upstream of or within, TAS PMID:11118137 | involved in, IEA; IBA
- NAC011: acts upstream of or within, TAS PMID:11118137 | involved in, IEA; IBA
- ORC1B: acts upstream of or within, IMP PMID:19171893 | involved in, IEA
- AT2G15740: acts upstream of or within, TAS PMID:11118137
- EICBP.B: acts upstream of or within, TAS PMID:12218065
- APRR6: acts upstream of or within, TAS PMID:12068096
- NUC: acts upstream of or within, TAS PMID:11118137 | involved in, IEA
- ZAT11: acts upstream of or within, TAS PMID:11118137
- BT1: acts upstream of or within, TAS PMID:10748221 | involved in, IEA
- IPK2BETA: acts upstream of or within, TAS PMID:12566584
- AT5G23650: acts upstream of or within, TAS PMID:11118137 | involved in, IBA; IEA
- ATS: acts upstream of or within, TAS PMID:11118137 | involved in, IMP PMID:20444210; IEA; IBA
- AT2G31210: acts upstream of or within, TAS PMID:11118137; IEP PMID:26216374 | involved in, IEA; IBA
- DAZ2: acts upstream of or within, TAS PMID:11118137
- BBX27: acts upstream of or within, TAS PMID:11118137 | involved in, IBA
- CES: acts upstream of or within, TAS PMID:11118137; IMP PMID:21336258 | involved in, IEA
- GNC: acts upstream of or within, IMP PMID:16262716 | involved in, IEA; IBA
- AT3G02790: acts upstream of or within, TAS PMID:11118137 | involved in, IEA
- BBX17: acts upstream of or within, TAS PMID:11118137 | involved in, IBA; IEA
- JMJ18: acts upstream of or within, TAS PMID:11118137 | involved in, IEA
- ZFP6 (zinc finger protein 6): acts upstream of or within, TAS PMID:11118137
- AT3G60580: acts upstream of or within, TAS PMID:11118137 | involved in, IEA
- bHLH38: acts upstream of or within, TAS PMID:11118137 | involved in, IEA
- MGP: acts upstream of or within, TAS PMID:11118137 | involved in, IEA
- BRC1: acts upstream of or within, TAS PMID:11118137
- LRL3 (LJRHL1-like 3): acts upstream of or within, TAS PMID:11118137 | involved in, IEA
- SARD1: involved in, IDA PMID:23153277
- NF-YB13: acts upstream of or within, TAS PMID:11118137
- AT3G21330: acts upstream of or within, TAS PMID:11118137 | involved in, IEA; IBA
- MRL7-L: acts upstream of or within, IMP PMID:21515910 | involved in, IEA; IBA
- YAB3: acts upstream of or within, TAS PMID:11118137
- HY5: acts upstream of or within, TAS PMID:11019812 | involved in, IEA
- REF6: involved in, IDA PMID:32257379; IEA
- AT5G46010: acts upstream of or within, TAS PMID:11118137
- AT1G36060: acts upstream of or within, IEP PMID:24177687 | involved in, IEA
- TZP: acts upstream of or within, TAS PMID:18971337
- AT3G49930: acts upstream of or within, TAS PMID:11118137 | involved in, IBA
- ORA59: acts upstream of or within, TAS PMID:10715325 | involved in, IEA; IBA
- AMS: acts upstream of or within, TAS PMID:11118137 | involved in, IBA
- WIP5: acts upstream of or within, TAS PMID:11118137
- NAC105: acts upstream of or within, TAS PMID:11118137; IMP PMID:25148240 | involved in, IEA; IBA
- AGL87: acts upstream of or within, TAS PMID:11118137 | involved in, IEA
- RR17: acts upstream of or within, TAS PMID:12068096 | involved in, IBA
- AT3G53820 (C2H2 and C2HC zinc fingers superfamily protein): acts upstream of or within, TAS PMID:11118137 | involved in, IBA; IEA
- AT1G05805: acts upstream of or within, TAS PMID:11118137 | involved in, IEA
- TLP7: acts upstream of or within, TAS PMID:11118137 | involved in, IEA
- AT5G08520: acts upstream of or within, TAS PMID:11118137 | involved in, IBA
- emb1579: acts upstream of or within, IMP PMID:24009530 | involved in, IEA; IBA
- AT4G16430: acts upstream of or within, TAS PMID:11118137 | involved in, IEA; IBA
- MMD1: acts upstream of or within, IMP PMID:26348709 | involved in, IBA
- AT3G10760: acts upstream of or within, TAS PMID:11118137 | involved in, IEA
- AT4G29100: acts upstream of or within, TAS PMID:11118137 | involved in, IEA
- RSL1: acts upstream of or within, TAS PMID:11118137 | involved in, IEA
- MYB122: acts upstream of or within, TAS PMID:11118137
- RDM4: acts upstream of or within, IGI with DML1 PMID:19903758 | involved in, IBA
- MBD9: acts upstream of or within, IMP PMID:16623890 | involved in, IBA; IEA
- EIN3: acts upstream of or within, TAS PMID:9851977
- COL4: acts upstream of or within, TAS PMID:11118137
- AT1G49560: acts upstream of or within, TAS PMID:11118137 | involved in, IEA
- AT2G22370: involved in, IMP PMID:24451981
- AT5G28300: acts upstream of or within, TAS PMID:11118137 | involved in, IEA
- SE: acts upstream of or within, TAS PMID:11402159
- MYB94: acts upstream of or within, TAS PMID:11118137 | involved in, IEA
- AT5G42910: acts upstream of or within, TAS PMID:11019812 | involved in, IEA
- AT5G10570: acts upstream of or within, TAS PMID:11118137 | involved in, IBA
- BES1: acts upstream of or within, TAS PMID:11970900 | involved in, IEA
- RD26: involved in, IMP PMID:29659022; IEA; IBA
- AT4G35270: acts upstream of or within, TAS PMID:11118137
- AT3G24120: acts upstream of or within, TAS PMID:11118137 | involved in, IBA
- AT1G76110: acts upstream of or within, TAS PMID:11118137
- IAA15: acts upstream of or within, TAS PMID:11118137 | involved in, IEA; IBA
- ERF15 (ethylene-responsive element binding factor 15): acts upstream of or within, TAS PMID:10715325 | involved in, IEA; IBA
- TCP24: acts upstream of or within, TAS PMID:11118137
- NF-YC2: acts upstream of or within, ISS PMID:9662544
- AT1G68920: acts upstream of or within, TAS PMID:11118137 | involved in, IEA
- OZF1: acts upstream of or within, TAS PMID:11118137 | involved in, IEA
- KAN2: acts upstream of or within, TAS PMID:11118137 | involved in, IEA; IBA
- TLP2: acts upstream of or within, TAS PMID:11118137 | involved in, IEA
- RVE1: acts upstream of or within, TAS PMID:11118137
- BHLH101: acts upstream of or within, TAS PMID:11118137 | involved in, IEA
- AT5G42640: acts upstream of or within, TAS PMID:11118137
- AT5G22990: acts upstream of or within, TAS PMID:11118137
- SPL14: acts upstream of or within, TAS PMID:11118137; IDA PMID:15703061
- IDD11: acts upstream of or within, TAS PMID:11118137 | involved in, IEA
- AT3G04930: acts upstream of or within, TAS PMID:12535344 | involved in, IEA
- CPUORF7: acts upstream of or within, TAS PMID:11118137 | involved in, IEA; IBA
- AT2G41130: acts upstream of or within, TAS PMID:11118137 | involved in, IEA
- BHLH100 (basic helix-loop-helix protein 100): acts upstream of or within, TAS PMID:11118137 | involved in, IEA
- AT5G66980: acts upstream of or within, IDA PMID:20840511 | involved in, IBA
- HEC2: acts upstream of or within, TAS PMID:11118137 | involved in, IEA; IBA
- PC-MYB1: acts upstream of or within, IDA PMID:17287251 | involved in, IBA; IEA
- SFR6: acts upstream of or within, IMP PMID:23064320 | involved in, IEA; IBA
- UPB1: acts upstream of or within, TAS PMID:11118137; TAS PMID:12897250 | involved in, IEA; IBA
- AT1G68810: acts upstream of or within, TAS PMID:11118137 | involved in, IEA
- NGA3: acts upstream of or within, TAS PMID:11118137 | involved in, IBA
- AT5G61620: acts upstream of or within, TAS PMID:11118137 | involved in, IBA; IEA
- AT2G26940: acts upstream of or within, TAS PMID:11118137 | involved in, IBA
- BBX16: acts upstream of or within, TAS PMID:11118137 | involved in, IBA; IEA
- EGL3: acts upstream of or within, TAS PMID:11118137
- AT3G13000: acts upstream of or within, TAS PMID:11118137
- FBH2: acts upstream of or within, TAS PMID:11118137 | involved in, IEA
- AT5G22890: acts upstream of or within, TAS PMID:11118137 | involved in, IMP PMID:23935008; IBA
- ANT: acts upstream of or within, TAS PMID:8742706 | involved in, IEA; IBA
- NAI1: acts upstream of or within, TAS PMID:11118137; IMP PMID:23155454 | involved in, IBA
- TLP5: acts upstream of or within, TAS PMID:11118137 | involved in, IEA
- TLP4: acts upstream of or within, TAS PMID:11118137 | involved in, IEA
- AT2G06020: acts upstream of or within, TAS PMID:11118137 | involved in, IBA
- AT5G60470 (C2H2 and C2HC zinc fingers superfamily protein): acts upstream of or within, TAS PMID:11118137 | involved in, IEA
- HAM1: acts upstream of or within, TAS PMID:11118137 | involved in, IBA; IEA
- DOF4.4: acts upstream of or within, TAS PMID:11118137 | involved in, IEA; IBA
- URO: acts upstream of or within, TAS PMID:11118137 | involved in, IBA; IEA
- AT5G02460: acts upstream of or within, TAS PMID:11118137 | involved in, IDA PMID:20807212; IEA; IBA
- ERF10: acts upstream of or within, TAS PMID:11487705 | involved in, IEA; IBA
- AT3G12130: acts upstream of or within, TAS PMID:11118137 | involved in, IEA
- AT2G20400: acts upstream of or within, TAS PMID:11118137
- BIM1: acts upstream of or within, TAS PMID:11118137
- LRL2: acts upstream of or within, TAS PMID:11118137 | involved in, IEA
- ARF14: acts upstream of or within, TAS PMID:11118137 | involved in, IEA; IBA
- AT2G38300: acts upstream of or within, TAS PMID:11118137 | involved in, IEA
- SAC51: acts upstream of or within, TAS PMID:12897250
- RVE8 (Homeodomain-like superfamily protein): acts upstream of or within, TAS PMID:11118137
- AT1G11510: acts upstream of or within, TAS PMID:12535344 | involved in, IEA
- AT2G01370: acts upstream of or within, TAS PMID:12535344 | involved in, IEA
- AT3G11100: acts upstream of or within, TAS PMID:11118137 | involved in, IEA
- AT2G42300: acts upstream of or within, TAS PMID:11118137 | involved in, IEA
- AT1G79020: acts upstream of or within, TAS PMID:11118137
- AT2G02060: acts upstream of or within, TAS PMID:11118137 | involved in, IEA
- FRU: acts upstream of or within, TAS PMID:11118137 | involved in, IBA; IEA
- ATX1: acts upstream of or within, IMP PMID:21266657 | involved in, IEA
- AT1G60240: acts upstream of or within, TAS PMID:11118137 | involved in, IEA
- LATE: acts upstream of or within, TAS PMID:11118137
- BOA: acts upstream of or within, TAS PMID:11118137 | involved in, IEA
- MYB102: acts upstream of or within, TAS PMID:11118137
- AT1G30670: acts upstream of or within, TAS PMID:11118137 | involved in, IEA
- AT4G31270: acts upstream of or within, TAS PMID:11118137
- AT5G63550: involved in, ISS; IBA
- ARR15: acts upstream of or within, TAS PMID:12068096 | involved in, IBA; IEA
- CDF3: acts upstream of or within, TAS PMID:11118137 | involved in, IEA
- ADAP: acts upstream of or within, TAS PMID:8742706 | involved in, IEA; IBA
- BBX21: acts upstream of or within, IMP PMID:21301219 | involved in, IBA; IEA
- MP: acts upstream of or within, IEP PMID:21478855 | involved in, IEA; IBA
- AT5G01860: acts upstream of or within, TAS PMID:11118137
- AT3G53600: acts upstream of or within, TAS PMID:11118137 | involved in, IMP PMID:17786451; IMP PMID:28586434
- TCP3: acts upstream of or within, TAS PMID:11118137
- ARF23: acts upstream of or within, TAS PMID:11118137 | involved in, IEA; IBA
- AIL6: acts upstream of or within, TAS PMID:8742706 | involved in, IEA; IBA
- ABI4: acts upstream of or within, TAS PMID:11019812 | involved in, IEA
- COL5: acts upstream of or within, TAS PMID:11118137
- ZFP5: acts upstream of or within, TAS PMID:11118137
- AT1G21340: acts upstream of or within, TAS PMID:11118137 | involved in, IEA; IBA
- RR21 (response regulator 21): acts upstream of or within, TAS PMID:11118137 | involved in, IBA
- IND: acts upstream of or within, TAS PMID:11118137 | involved in, IEA; IBA
- LUH: acts upstream of or within, IMP PMID:21402796 | involved in, IBA
- VIP2: involved in, IEP PMID:17496122; IEA
- AT4G00270: acts upstream of or within, TAS PMID:12535344 | involved in, IEA
- WOX13: involved in, IDA PMID:34730809; IBA
- AT5G09460: acts upstream of or within, TAS PMID:11118137; TAS PMID:12897250
- BEE3: acts upstream of or within, TAS PMID:11118137 | involved in, IEA
- AT2G29060: acts upstream of or within, TAS PMID:11118137 | involved in, IBA
- PLL1: acts upstream of or within, IGI with POL PMID:17079273 | involved in, IEA
- AT4G04580: acts upstream of or within, TAS PMID:11118137 | involved in, IEA
- ASIL2: acts upstream of or within, TAS PMID:11118137 | involved in, IEA
- ZIM: acts upstream of or within, IMP PMID:14966217 | involved in, IEA; IBA
- ARF17: acts upstream of or within, TAS PMID:11118137 | involved in, IEA; IBA
- STOP1: acts upstream of or within, TAS PMID:11118137 | involved in, IMP PMID:19321711; IMP PMID:23935008; IBA

GO term: regulation of DNA-templated transcription
Any process that modulates the frequency, rate or extent of cellular DNA-templated transcription.
Identifier: GO:0006355
Synonyms: regulation of cellular transcription, DNA-dependent; regulation of transcription, DNA-dependent; regulation of transcription, DNA-templated
Parent terms: is a regulation of gene expression; is a regulation of RNA biosynthetic process
Regulates: regulates DNA-templated transcription
Child terms with annotated genes: regulation of transcription by RNA polymerase I (6); regulation of transcription by RNA polymerase II (639); regulation of transcription by RNA polymerase III (4); regulation of DNA-templated transcription elongation (52); negative regulation of DNA-templated transcription (296); positive regulation of DNA-templated transcription (582); carbon catabolite regulation of transcription (1); regulation of transcription by glucose (2); regulation of antisense RNA transcription (1); regulation of miRNA transcription (5); regulation of transcription by RNA polymerase V (1); regulation of DNA-templated transcription initiation (23)
